Set: PMC9975664-ccr-22-2538 Supplementary Tables S1-S15 suppts1-ts15.xlsx-ST12-Unnamed 2 KLF6
Species: Homo sapiens
Database: Enrichr library Rummagene transcription factors
Study: PMC9975664
Set type: gene sets mined from supplementary tables of open-access papers
Resource: https://rummagene.com/

Genes (22):
- ALK (ALK receptor tyrosine kinase)
- APC (APC regulator of Wnt signaling pathway)
- ATM (ATM serine/threonine kinase)
- BRAF (B-Raf proto-oncogene, serine/threonine kinase)
- BRCA1 (BRCA1 DNA repair associated)
- BRCA2 (BRCA2 DNA repair associated)
- CDH1 (cadherin 1)
- EGFR (epidermal growth factor receptor)
- EZH2 (enhancer of zeste 2 polycomb repressive complex 2 subunit)
- FGFR2 (fibroblast growth factor receptor 2)
- HRAS (HRas proto-oncogene, GTPase)
- KIT (KIT proto-oncogene, receptor tyrosine kinase)
- KRAS (KRas proto-oncogene, GTPase)
- MET (MET proto-oncogene, receptor tyrosine kinase)
- PDGFRA (platelet derived growth factor receptor alpha)
- PIK3CA (phosphatidylinositol-4,5-bisphosphate 3-kinase catalytic subunit alpha)
- POLD1 (DNA polymerase delta 1, catalytic subunit)
- POLE (DNA polymerase epsilon, catalytic subunit)
- RAF1 (Raf-1 proto-oncogene, serine/threonine kinase)
- RET (ret proto-oncogene)
- ROS1 (ROS proto-oncogene 1, receptor tyrosine kinase)
- TP53 (tumor protein p53)
